# glutaryl-CoA dehydrogenase activity (GO:0004361)

Organism: Homo sapiens
Source: miEAA, GO Annotations indirect mature

microRNAs (27):
hsa-miR-6799-5p, hsa-miR-6127, hsa-miR-4728-5p, hsa-miR-6130, hsa-miR-6797-5p, hsa-miR-1249-5p, hsa-miR-4756-5p, hsa-miR-1273h-5p, hsa-miR-149-3p, hsa-miR-4640-3p, hsa-miR-6798-3p, hsa-miR-6779-5p, hsa-miR-6871-5p, hsa-miR-3689a-3p, hsa-miR-3689b-3p, hsa-miR-6133, hsa-miR-3689c, hsa-miR-6780a-5p, hsa-miR-4739, hsa-miR-7106-5p, hsa-miR-6883-5p, hsa-miR-1321, hsa-miR-30b-3p, hsa-miR-361-3p, hsa-miR-4510,
hsa-miR-6129, hsa-miR-6785-5p
